Organism: Drosophila melanogaster
Source: Gene Ontology annotations
Aspect: biological process
Evidence codes: IBA biological aspect of ancestor; IEA electronic annotation; NAS non-traceable author statement

Genes annotated directly (8):
- Lsm10 (Lsm10): involved in, NAS PMID:24145821
- Lsm11 (Lsm11): involved in, NAS PMID:24145821
- SmB (Small ribonucleoprotein particle protein SmB): involved in, NAS PMID:24145821
- SmD3 (Small ribonucleoprotein particle protein SmD3): involved in, NAS PMID:24145821
- SmE (Small ribonucleoprotein particle protein SmE): involved in, NAS PMID:24145821
- SmF (Small ribonucleoprotein particle protein SmF): involved in, NAS PMID:24145821
- SNRPG (Small nuclear ribonucleoprotein G): involved in, NAS PMID:24145821
- Tgs1 (Trimethylguanosine synthase 1): involved in, IEA; IBA

Complexes and other annotated entities (1):
- U7 small nuclear ribonucleoprotein complex: involved in, NAS PMID:24145821

GO term: 7-methylguanosine cap hypermethylation
Hypermethylation of the 7-(mono)methylguanosine (m(7)G) cap structure at the 2' position of the guanosine residue to convert a mono-methylated cap to a 2,2,7-trimethylguanosine cap structure. This type of cap modification occurs on small nuclear RNAs (snRNAs) and small nucleolar RNAs (snoRNAs) and is dependent on prior guanine-N7 methylation.
Identifier: GO:0036261
Synonyms: 2,2,7-trimethylguanosine cap formation; conversion of m(7)G to m(3)G; m(7)G cap hypermethylation; TMG cap formation
Parent terms: is a RNA methylation; is a RNA capping
